kynurenine metabolic pathway
Rattus norvegicus, Rat Genome Database Pathway Ontology annotations

Those enzymatic reactions involved in the synthesis, utilization or degradation of kynurenine, a product of tryptophan degradation pathway. Kynurenine and its metabolites play important roles in the nervous system and also in immunity.

Identifier: PW:0001282
Parent terms: is a tryptophan degradation pathway
Evidence codes: ISO sequence orthology; TAS traceable author statement

Genes annotated directly (12):
- Ido2 (indoleamine 2,3-dioxygenase 2): ISO PMID:25773161
- Aadat (aminoadipate aminotransferase): TAS PMID:19826765
- Got2 (glutamic-oxaloacetic transaminase 2): TAS PMID:19826765
- Kmo (kynurenine 3-monooxygenase): ISO PMID:25773161; ISO PMID:26589832
- Kyat3 (kynurenine aminotransferase 3): TAS PMID:19826765
- Acmsd (aminocarboxymuconate semialdehyde decarboxylase): ISO PMID:25773161
- Kynu (kynureninase): ISO PMID:25773161
- Afmid (arylformamidase): ISO PMID:25773161
- Kyat1 (kynurenine aminotransferase 1): ISO PMID:19826765
- Tdo2 (tryptophan 2,3-dioxygenase): ISO PMID:25773161; ISO PMID:27072164
- Haao (3-hydroxyanthranilate 3,4-dioxygenase): ISO PMID:25773161
- Ido1 (indoleamine 2,3-dioxygenase 1): ISO PMID:25773161; ISO PMID:26186743; ISO PMID:32369456
